Gene set: cyclind1
Species: Homo sapiens
Database: Harmonizome dataset GeneRIF Biological Term Annotations
Set type: biological term
Association: gene-biological term associations from literature-supported statements describing functions of genes
Measurement: association by literature curation

Genes (37):
ANP32CP, BAX, BRAF, BRD7, CCND1, CD79A, CD82, CDKN2A, CDKN3, CFLAR, CHUK, CTNNB1, EGFR, ELAVL1, ERBB2, ESR1, HIF1A, IKBKB, IL1RN, ING4, KIT, MAF, MIR200C, MIR338, MRS2,
MYC, PIN1, PLPP3, PRNP, RB1, RELA, SERPINB5, SIRT1, TNFRSF11A, VHL, YAP1, ZG16B
